Organism: Mus musculus
Source: Alliance of Genome Resources curated wild-type expression
Aspect: anatomical structure
Further genes annotated only to more specific terms: 1518

Genes expressed here (73):
- Tesc (tescalcin): (TS22, immunohistochemistry) PMID:19345287; (TS20, immunohistochemistry) PMID:19345287
- Ahr (aryl-hydrocarbon receptor): (TS20, immunohistochemistry) PMID:12215427; (TS19, immunohistochemistry) PMID:12215427
- Plpp3 (phospholipid phosphatase 3): (TS18, immunohistochemistry) PMID:19123136
- Tubb3 (tubulin, beta 3 class III): (TS24, immunohistochemistry) PMID:21167960; (TS17, immunohistochemistry) PMID:7477377; 7 more
- Sp4 (trans-acting transcription factor 4): (TS20, RNA in situ) PMID:8660867
- Bmp6 (bone morphogenetic protein 6): (TS17, immunohistochemistry) PMID:8421061
- Emp1 (epithelial membrane protein 1): (TS21, immunohistochemistry) PMID:10521561; (TS23, immunohistochemistry) PMID:10521561
- Cs (citrate synthase): (TS22, RNA in situ) PMID:17626619
- Fabp7 (fatty acid binding protein 7, brain): (TS21, immunohistochemistry) PMID:18366138
- Pgam1 (phosphoglycerate mutase 1): (TS22, RNA in situ) PMID:17626619
- Cdk14 (cyclin dependent kinase 14): (TS22, RNA in situ) PMID:9547506
- Hes1 (hes family bHLH transcription factor 1): (TS17, immunohistochemistry) PMID:16508307
- Ctnna2 (catenin alpha 2): (TS17, immunohistochemistry) PMID:7590232
- Epha5 (Eph receptor A5): (TS18, knock-in reporter) PMID:19326470
- Ankrd17 (ankyrin repeat domain 17): (TS23, RNA in situ) PMID:21267068
- Homer2 (homer scaffolding protein 2): (TS28, immunohistochemistry) PMID:32070057; (TS22, immunohistochemistry) PMID:32070057
- Ret (ret proto-oncogene): (TS22, RNA in situ) PMID:9452475
- Pnpla6 (patatin-like phospholipase domain containing 6): (TS21, RNA in situ) PMID:10640712
- Ednrb (endothelin receptor type B): (TS19, RNA in situ) PMID:16412618
- Homer1 (homer scaffolding protein 1): (TS22, immunohistochemistry) PMID:32070057; (TS28, immunohistochemistry) PMID:32070057
- Cyp17a1 (cytochrome P450, family 17, subfamily a, polypeptide 1): (TS26, immunohistochemistry) PMID:7588260
- Eya2 (EYA transcriptional coactivator and phosphatase 2): (TS17, knock-in reporter) PMID:33715274; (TS20, knock-in reporter) PMID:33715274
- Pdcd2 (programmed cell death 2): (TS23, RNA in situ) PMID:21267068
- Gfra3 (glial cell line derived neurotrophic factor family receptor alpha 3): (TS22, RNA in situ) PMID:9452475
- Utrn (utrophin): (TS23, RNA in situ) PMID:7731967; (TS19, RNA in situ) PMID:7731967; 1 more
- Wnt11 (WNT family member 11): (TS19, RNA in situ) PMID:18364260
- Casz1 (castor zinc finger 1): (TS19, RNA in situ) PMID:12351199
- Hsp90aa1 (heat shock protein 90, alpha (cytosolic), class A member 1): (TS17, immunohistochemistry) PMID:12136260; (TS19, immunohistochemistry) PMID:12136260; 1 more
- Trim24 (tripartite motif-containing 24): (TS26, RNA in situ) PMID:10525195
- Isl1 (ISL1 transcription factor, LIM/homeodomain): (TS17, immunohistochemistry) PMID:8555108; (TS19, immunohistochemistry) PMID:8555108
- Dab1 (disabled 1): (TS17, immunohistochemistry) PMID:9009273; (TS21, immunohistochemistry) PMID:9009273
- Bmpr1b (bone morphogenetic protein receptor, type 1B): (TS20, RNA in situ) PMID:7750489
- Pld2 (phospholipase D2): (TS19, RNA in situ) PMID:9307024
- Pfkp (phosphofructokinase, platelet): (TS22, RNA in situ) PMID:17626619
- Nrp1 (neuropilin 1): (TS20, RNA in situ) PMID:8748368; (TS20, immunohistochemistry) PMID:8748368
- Sema3b (sema domain, immunoglobulin domain (Ig), short basic domain, secreted, (semaphorin) 3B): (TS23, RNA in situ) PMID:8812066
- Sox10 (SRY (sex determining region Y)-box 10): (TS19, RNA in situ) PMID:16412618; (TS19, RNA in situ) PMID:9760192; 5 more
- Pou4f1 (POU domain, class 4, transcription factor 1): (TS24, knock-in reporter) PMID:18280463
- Ephb2 (Eph receptor B2): (TS18, immunohistochemistry) PMID:8134103; (TS17, immunohistochemistry) PMID:8134103; 1 more
- Fzd8 (frizzled class receptor 8): (TS19, RNA in situ) PMID:18364260
- Gpr151 (G protein-coupled receptor 151): (TS26, RNA in situ) PMID:15111018
- Ngf: (TS17, immunohistochemistry) PMID:8907554; (TS19, immunohistochemistry) PMID:8907554
- Lmo4 (LIM domain only 4): (TS19, RNA in situ) PMID:9736723
- Aldoa (aldolase A, fructose-bisphosphate): (TS22, RNA in situ) PMID:17626619
- Plxnd1 (plexin D1): (TS20, RNA in situ) PMID:12412018; (TS24, RNA in situ) PMID:12412018
- Homer3 (homer scaffolding protein 3): (TS28, immunohistochemistry) PMID:32070057; (TS22, immunohistochemistry) PMID:32070057
- Cntn2 (contactin 2): (TS21, immunohistochemistry) PMID:40580015; (TS21, immunohistochemistry) PMID:8089271; 5 more
- Six4 (sine oculis-related homeobox 4): (TS17, immunohistochemistry) PMID:9551859
- Ntrk2 (neurotrophic tyrosine kinase, receptor, type 2): (TS24, RNA in situ) PMID:2171894
- Reln (reelin): (TS20, RNA in situ) PMID:9337136
- Hes3 (hes family bHLH transcription factor 3): (TS20, RNA in situ) PMID:9152013
- Ankrd6 (ankyrin repeat domain 6): (TS23, RNA in situ) PMID:12203740
- Phox2a (paired-like homeobox 2a): (TS24, knock-in reporter) PMID:10882479; (TS22, knock-in reporter) PMID:10882479; 1 more
- Col4a1 (collagen, type IV, alpha 1): (TS20, RNA in situ) PMID:8359228
- Lix1 (limb and CNS expressed 1): (TS22, RNA in situ) PMID:12638132
- Prph (peripherin): (TS20, immunohistochemistry) PMID:7958458; (TS19, immunohistochemistry) PMID:7958458; 1 more
- Megf9 (multiple EGF-like-domains 9): (TS27, immunohistochemistry) PMID:16981854; (TS26, immunohistochemistry) PMID:16981854
- Abcf1 (ATP-binding cassette, sub-family F member 1): (TS19, knock-in reporter) PMID:28542262
- Tfap2a (transcription factor AP-2, alpha): (TS19, RNA in situ) PMID:1989904
- Ncam1 (neural cell adhesion molecule 1): (TS20, RNA in situ) PMID:7958458; (TS21, immunohistochemistry) PMID:7958458; 2 more
- Irx6 (Iroquois homeobox 6): (TS19, RNA in situ) PMID:11520674
- Robo3 (roundabout guidance receptor 3): (TS22, knock-in reporter) PMID:30881290
- Fzd3 (frizzled class receptor 3): (TS19, RNA in situ) PMID:18364260
- Zdhhc2 (zinc finger, DHHC domain containing 2): (TS23, RNA in situ) PMID:21267068
- Pmp22 (peripheral myelin protein 22): (TS28, RNA in situ) PMID:8847735
- Egr2 (early growth response 2): (TS19, knock-in reporter) PMID:7903221; (TS17, RNA in situ) PMID:16651541
- Nefm (neurofilament, medium polypeptide): (TS19, immunohistochemistry) PMID:19515977; (TS19, immunohistochemistry) PMID:9449664; 44 more
- Synm (synemin, intermediate filament protein): (TS21, immunohistochemistry) PMID:16817202; (TS28, immunohistochemistry) PMID:16817202; 2 more
- Gpi1 (glucose-6-phosphate isomerase 1): (TS22, RNA in situ) PMID:17626619
- Atxn7 (ataxin 7): (TS19, immunohistochemistry) PMID:12039035; (TS25, immunohistochemistry) PMID:12039035; 3 more
- Rhob (ras homolog family member B): (TS19, RNA in situ) PMID:10906464
- Nefl (neurofilament, light polypeptide): (TS19, immunohistochemistry) PMID:9655799
- Sparc (secreted acidic cysteine rich glycoprotein): (TS21, immunohistochemistry) PMID:18366138

Structure: cranial nerve
Identifier: EMAPA:17264
Parent terms: is a nerve; part of nervous system
Child terms with annotated genes: accessory nerve (10); glossopharyngeal nerve (22); hypoglossal nerve (19); oculomotor nerve (19); optic nerve (650); trigeminal nerve (896); facial nerve (31); olfactory nerve (87); vestibulocochlear nerve (27); abducens nerve (6); trochlear nerve (8); vagus nerve (35)
